# phagolysosome assembly

Organism: Macaca mulatta
Source: Gene Ontology annotations
Aspect: biological process
Evidence codes: IBA biological aspect of ancestor; IEA electronic annotation

The process that results in the fusion of a phagosome, a vesicle formed by phagocytosis, with a lysosome.

Genes annotated directly (2):
- SRPX (sushi repeat containing protein X-linked): involved in, IBA
- CORO1A (coronin 1A): involved in, IEA

Further genes annotated to more specific terms (8):
TMEM175, RAB7A, RAB7B, RAB34, RAB20, CLN3, RAB39A, PIKFYVE

Identifier: GO:0001845
Parent terms: is a lysosome organization; is a vesicle organization; is a organelle assembly; part of phagocytosis; part of phagosome maturation
Child terms with annotated genes: phagosome-lysosome fusion (8)
